Organism: Homo sapiens
Source: miEAA, miRTarBase mature

microRNAs (1):
hsa-miR-335-5p

microRNA set: LINC00174
